Increased urinary cortisol level
Homo sapiens, Human Phenotype Ontology gene annotations

Abnormally increased concentration of cortisol in the urine.

Identifier: HP:0012030
Synonyms: High urine cortisol level
Parent terms: is a Abnormal urine steroid level

Genes with this phenotype in their diseases (16):
- TP53 (tumor protein p53): Cushing disease (ORPHA:96253, very frequent); Adrenocortical carcinoma (ORPHA:1501, frequent)
- PRKAR1A (protein kinase cAMP-dependent type I regulatory subunit alpha): Carney complex, type 1 (OMIM:160980, 1/1); pigmented nodular adrenocortical disease, primary, 1 (OMIM:610489, 5/5); Adrenocortical carcinoma (ORPHA:1501, frequent)
- ZNRF3 (zinc and ring finger 3): Adrenocortical carcinoma (ORPHA:1501, frequent)
- TERT (telomerase reverse transcriptase): Adrenocortical carcinoma (ORPHA:1501, frequent)
- USP48 (ubiquitin specific peptidase 48): Cushing disease (ORPHA:96253, very frequent)
- KDM1A (lysine demethylase 1A): Cushing syndrome due to bilateral macronodular adrenocortical disease (ORPHA:189427, frequent)
- CDKN2A (cyclin dependent kinase inhibitor 2A): Adrenocortical carcinoma (ORPHA:1501, frequent)
- CDH23 (cadherin related 23): Cushing disease (ORPHA:96253, very frequent)
- ARMC5 (armadillo repeat containing 5): Cushing syndrome due to bilateral macronodular adrenocortical disease (ORPHA:189427, frequent); ACTH-independent macronodular adrenal hyperplasia 2 (OMIM:615954, 15/15)
- USP8 (ubiquitin specific peptidase 8): Cushing disease (ORPHA:96253, very frequent)
- BRAF (B-Raf proto-oncogene, serine/threonine kinase): Cushing disease (ORPHA:96253, very frequent)
- NR3C1 (nuclear receptor subfamily 3 group C member 1): Cushing disease (ORPHA:96253, very frequent); Generalized glucocorticoid resistance syndrome (ORPHA:786, very frequent)
- CTNNB1 (catenin beta 1): Adrenocortical carcinoma (ORPHA:1501, frequent)
- GNAS (GNAS complex locus): Cushing syndrome due to bilateral macronodular adrenocortical disease (ORPHA:189427, frequent)
- ATRX (ATRX chromatin remodeler): Cushing disease (ORPHA:96253, very frequent)
- CDKN1B (cyclin dependent kinase inhibitor 1B): Multiple endocrine neoplasia type 4 (ORPHA:276152, occasional)
